Set: Lake Et al.Science.In1:Brain
Species: Homo sapiens
Database: Enrichr library CellMarker Augmented 2021
Set type: marker genes of a cell type
Resource: http://biocc.hrbmu.edu.cn/CellMarker/

Genes (98):
ACTL6B ADCYAP1R1 ADGRA1 ADGRB3 ADGRL3 AMER2 ASTN1 ASXL3 ATP1B2 B3GAT1 BEND5 CACNA1B CACNA1E CADM3 CELF3 CLVS2 CNR1 CNTFR CNTN2 CNTNAP2 CRB2 CTNNA2 CTNND2 DCX ELAVL3
ELAVL4 FAT3 FXYD6 GALNT8 GAP43 GDAP1L1 GPM6B GRIA2 GRIK3 JPH4 KCNA2 KCNC1 KCNH8 KCNIP1 KCNQ2 KHDRBS2 KIF1A KIF5A KIF5C KLHDC8A LRRC3B LRRC4B LRRC55 LRRTM1 LSAMP
LY6H MAGEL2 MGAT3 NAP1L3 NCAM1 NCAN NEFL NEFM NELL2 NLGN3 NRXN1 NRXN2 NUDT10 PAK5 PCDH8 PDZD4 PTPN5 PTPRZ1 RAB3C RBFOX1 RGMA RGS8 RIMBP2 SALL3 SDK2
SEMA5B SEZ6L SHISA6 SLC17A6 SLC35F1 SNAP91 SORCS1 SORCS3 SOX1 ST8SIA3 STMN2 STMN4 TCEAL2 TCEAL5 TMEM132C TMEM132E TMEM151B UBE2QL1 UNC5D WSCD2 XKR7 ZDHHC22 ZNF536
